GOBP_MUSCLE_CELL_DEVELOPMENT
Homo sapiens, MSigDB 2026.2.Hs, GO biological process

muscle cell development

Exact source: GO:0055001

Members (157):
ACTA1, ACTC1, ACTN1, ACTN2, ACTN3, ACTN4, ADM, ADPRHL1, AKAP13, AKAP6, ALPK2, ALPK3, ANK2, ANKRD1, ASB2, BIN1, BMP10, BMP4, BMPR1A, CAPN3, CASQ1, CASQ2, CAV2, CAV3, CCNB1,
CDK1, CFLAR, CHRNB1, CNTNAP1, COL6A1, CSRP1, CSRP2, CSRP3, CTDP1, CXADR, DAG1, DMD, EDN1, EDNRA, EFEMP2, ENG, FBXO22, FHL2, FHOD3, FLII, FLNC, FOXP1, G6PD, GATA4, GSK3A,
HDAC9, HES1, HEY2, IGF1, ISL1, KDM1A, KLHL40, KLHL41, KRT19, KRT8, LMOD1, LMOD2, LMOD3, LRRC10, MAML1, MEF2A, MEGF10, MEIS1, MIR1-1, MIR195, MIR199A1, MIR199B, MIR19A, MIR19B1, MIR208A,
MIR23A, MIR24-1, MYBPC1, MYBPC2, MYBPC3, MYBPH, MYF5, MYF6, MYH11, MYH3, MYH6, MYL2, MYL9, MYLK3, MYOD1, MYOG, MYOM1, MYOM2, MYOM3, MYORG, MYOZ1, MYOZ2, MYOZ3, MYPN, NACA,
NEB, NEBL, NEURL2, NKX2-5, NKX2-6, NOTCH1, NPPA, NRAP, OBSCN, OBSL1, PAK1, PDGFRA, PDGFRB, PDLIM5, PGM5, PLEC, PPARA, PPP3CA, PPP3CB, PRICKLE1, PRKD1, PROX1, RAMP2, RGS2, RGS4,
RYR1, SCUBE1, SCUBE2, SCUBE3, SDC1, SELENON, SGCZ, SHOX2, SIX4, SKI, SLC8A1, SMAD4, SORBS2, SYNPO2L, TBX18, TBX3, TBX5, TCAP, TMEM182, TMOD1, TMOD2, TMOD3, TMOD4, TNNT1, TNNT2,
TNNT3, TOMM70, TPM1, TTN, VEGFA, WDR1, YY1
